Disease: Malan syndrome
Species: Rattus norvegicus
Database: Rat Genome Database disease ontology annotations
Description: A bone development disease that is characterized by overgrowth, advanced bone age, macrocephaly, and dysmorphic facial features and that has material basis in heterozygous mutation in the NFIX gene on chromosome 19p13.13.
Identifier: DOID:0112102
Synonyms: Malan overgrowth syndrome; MALNS; SOTOS2; Sotos syndrome 2
Parent terms: is a autosomal dominant disease; is a bone development disease
Evidence codes: ISO sequence orthology; ISS sequence or structural similarity

Genes annotated directly (1):
- Nfix (nuclear factor I X): ISO from OMIM; ISO from ClinVar PMID:16199547; ISS from MouseDO
